acute-phase response
Gallus gallus, Gene Ontology annotations

An acute inflammatory response that involves non-antibody proteins whose concentrations in the plasma increase in response to infection or injury of homeothermic animals.

Identifier: GO:0006953
Parent terms: is a acute inflammatory response
Aspect: biological process
Evidence codes: IBA biological aspect of ancestor; IEA electronic annotation; IEP expression pattern; TAS traceable author statement

Genes annotated directly (7):
- AHSG (alpha 2-HS-glycoprotein): involved in, IBA; IEA
- CRPL1 (C-reactive protein like 1): involved in, IBA
- CRPL2 (C-reactive protein like 2): involved in, IBA
- EXFABP (extracellular fatty acid-binding protein): involved in, IEP PMID:10777107; IEP PMID:12891703; IEP PMID:15455366; TAS PMID:15455366
- SAA (serum amyloid A): involved in, IEA
- SIGIRR (single Ig and TIR domain containing): involved in, IEA
- TF (transferrin (ovotransferrin)): involved in, IEP PMID:10777107
